Tuberculosis, Osteoarticular
Homo sapiens, DisGeNET, all sources

UMLS: C0041324
Class: Disease or Syndrome

Score below 0.1, mostly text-mined (7):
AGA, GH1, IFNG, CLDN11, TNF, POSTN, THEMIS
